GOBP_RRNA_3_END_PROCESSING
Homo sapiens, MSigDB 2026.2.Hs, GO biological process

rRNA 3'-end processing

Exact source: GO:0031125

Members (14):
- EXOSC10 (exosome component 10)
- EXOSC1 (exosome component 1)
- ERI1 (exoribonuclease 1)
- EXOSC8 (exosome component 8)
- REXO5 (RNA exonuclease 5)
- ERI2 (ERI1 exoribonuclease family member 2)
- EXOSC9 (exosome component 9)
- REXO1 (RNA exonuclease 1 homolog)
- ERI3 (ERI1 exoribonuclease family member 3)
- REXO1L1P (REXO1 like 1, pseudogene)
- EXOSC7 (exosome component 7)
- RPS21 (ribosomal protein S21)
- EXOSC3 (exosome component 3)
- EXOSC2 (exosome component 2)
